microRNA: gga-miR-6567-5p
Species: Gallus gallus
Database: miRDB v6.0
Method: targets predicted by MirTarget, scored from 50 to 100; a score above 80 is most likely real

Predicted targets, score 80 to 90 (2):
SNRK, SRP68
